myocardial infarction; stroke
Homo sapiens, Harmonizome dataset GAD Gene-Disease Associations

disease cluster belonging to disease group cardiovascular (Genetic Association Database)

Set type: disease
Association: gene-disease associations curated from genetic association studies
Measurement: genetic association by data aggregation from genome-wide association and other genetic association studies

Genes (22):
HMGCR, ITGB3, CYP3A5, ABCB1, PCSK9, F13A1, ADD1, P2RY12, AGTR1, CYP2C19, LIPC, SERPINE1, ACE, NOS3, LDLR, ITGA2B, CYP2C8, IL1B, ITGA2, CYP2J2, CETP, CYP2C9
